# CAL148 BREAST

Organism: Homo sapiens
Source: Enrichr library Cancer Cell Line Encyclopedia
Set type: genes highly expressed in a cancer cell line relative to other lines
Resource: https://portals.broadinstitute.org/ccle/home

Genes (215):
TDRKH, ATP12A, TUBBP5, IFT70A, LLGL1, LGALS8-AS1, SFTPD, ALDH4A1, OAZ3, LOC90246, PPP1R1B, APOD, CRYM, LOC401068, PADI2, C16orf89, CAPN9, SLC1A2, PRUNE1, REEP1, IGSF9, NAA60, FBXO28, EPHB4, ZNF687,
LOC100507564, CYP4Z1, CACFD1, TRPS1, PAGR1, C1QTNF2, ZNF213, PIK3C2G, MID2, ZNF672, LRRC45, ZNF503, LOC283588, PALM, TTC36, ZNF341, PDE8B, ZBTB7C, RTN4RL1, CISH, CAMSAP3, MACO1, FMO5, LOC338651, SIX2,
WSCD1, ZNF497, CERS4, ARHGEF11, TSBP1, MMEL1, SNHG28, ZMYND10, ATP6V1C2, MAFB, GNA14, TP53I11, GNMT, HCAR1, PRIMA1, SLC25A48, RIIAD1, EBF4, MUCL1, REEP6, PRLR, VPS37D, TMEM250, KLHDC9, LOC100506251,
NVL, LYSMD1, OLFM2, POGK, RERGL, UPK1A, SPDEF, RHPN1-AS1, EFNA3, ZNF668, CYP4X1, CLN3, GSTCD, B4GALNT4, PRCC, SNED1, HOXB9, ELAPOR1, SFTA3, CXCL17, CAPN13, ZBTB42, HEY2, INTS15, CCNO,
USP21, SNX27, MAP3K6, NKX2-1-AS1, CIB4, SAP30L, MESP1, NECAB3, GTF3C1, PARD6G, METTL25B, CYP4Z2P, LOC646168, HOXB3, IL19, ZNF837, SCNN1G, UNC5A, RPRD2, LRRC31, EPB41L4A-DT, NECTIN4, SLC12A1, CYP4B1, NEXMIF,
IQCE, A2ML1, CFAP45, TIGD3, CHST9, TRIM26, LOC145837, CACNB3, HOXB8, NCOA5, KDM6B, SCNN1B, FAM53A, CALML5, TEAD2, SLC3A1, LPAR4, CREBBP, DUSP15, LOC100128640, DEGS2, SYNGR4, DIO1, PMVK, PYGO2,
CDC20B, CHST1, HOXC11, ADCK2, IFT140, LOC404266, DEGS1, GGPS1, ZBTB45, CASC2, SMO, MDH1B, HOXC13, CIMIP1, FLJ40852, AKAP1, KATNIP, C1orf35, TRIM11, CREB3L4, SOAT2, MSMB, RBM15B, SLC44A4, LOC100505666,
CSPG5, TRIM3, BCL9, TET3, CIAO3, NKX2-1, HOTAIR, AZGP1, FAM110A, CNTNAP2, CFAP184, DTNB, SBK1, ZNF396, LOC100652860, HSPA1L, UMODL1, ZBTB7B, SP6, CISD3, ZP2, LOC100507186, RHOB, PTPRD, NFIX,
NXPH1, SLC24A3, BCOR, THNSL2, OBP2B, CHRM1, SOX11, IGSF21, KLF11, METTL13, TFAP2B, STX6, HOXB13, MEX3A, KCNJ11
